Organism: Homo sapiens
Source: DoRothEA, low-confidence levels D and E
Confidence scale: A (highest, curated) to E (lowest, predicted from motifs or co-expression)

Confidence D, positive mode of regulation (442):
ABCB10, AC002480.2, AC002543.2, AC005083.1, AC006466.5, AC006486.10, AC012306.2, AC013472.4, AC013474.4, AC073621.2, AC087294.2, AC116366.5, ACACA, ACACB, ACP6, ADAM9, ADAMTS14, ADAT3, ADGRB3, AHCYL2, AHI1, AIFM2, AK4P3, AKT1S1, ALAS2,
ALDH1A2, ALDH1L1, AMMECR1, ANKMY1, ANKS6, AP2A2, AP2S1, AP3B2, ARHGAP22, ARID4A, ASIC1, ATP2C2, ATP5F1E, ATXN7L3, AXDND1, BANP, BCAT2, BLOC1S4, BOD1, BRD3, BTBD9, BZW2, C11orf24, C12orf43, C17orf58,
C1orf159, C3orf86P, CA12, CACNG3, CALCOCO1, CALCOCO2, CALM3, CANT1, CASZ1, CCDC124, CCDC163, CCDC174, CCDC90B, CD84, CDC45, CDH23, CDK19, CDK5RAP2, CELF4, CEP290, CFLAR, CHD4, CHMP4B, CLCA1, CLPB,
CLPX, CLSTN1, COL18A1, COL4A2, CORO1C, CPLX2, CRADD, CRPPA, CRTC2, CRYBG2, CSNK2B, CTBP1, CTD, CUL4A, CXCL2, CXXC1, CYB5R4, CYP4A22, DAZAP1, DCAKD, DCK, DDX17, DEDD, DGCR8, DHX40,
DLGAP1, DLGAP3, DNAJB2, DOLPP1, DRC7, DUSP28, DYNC1LI2, DYNC2I2, EFNA4, EIF2AK1, EMILIN1, EPB41, EPHA10, ERMN, ERVK3, EVL, EXOC6, FAM117A, FAM24A, FASN, FASTKD1, FBXL19, FBXL5, FBXO42, FCHSD2,
FDPSP5, FEM1A, FLNB, FLYWCH1, FNBP1P1, FTO, FYCO1, FZD5, GAREM2, GFER, GFM1, GFRA4, GFUS, GJB5, GNB1, GPANK1, GRHL1, GRIN2D, GRM8, GSE1, GTF2H4, GTF2I, HERC1, HIKESHI, HM13,
HMBOX1, HMBS, HP1BP3, HPCA, HSD11B1L, HSPA9, HSPE1P20, HTR5A, IFNGR1, IFRD2, IGF1R, IGF2R, IGLVI, IKZF2, IL1R1, IL22RA2, IL23A, INSM2, INTS9, IPO13, JSRP1, KAT7, KBTBD2, KDM7A, KLHL32,
KRT19P3, KRT8P11, LARS1, LCOR, LCORL, LEMD2, LHFPL4, LILRB1, LIN28A, LINC00489, LINC00824, LINC00870, LINC00880, LINC00996, LINC01134, LINC01270, LINC01344, LINC01413, LINC01485, LINC01564, LINC01768, LINC01778, LINC01925, LINC01993, LINC02022,
LINC02145, LINC02868, LL22NC03, LMTK3, LRRC41, LYL1, LZTR1, MAD2L1BP, MADCAM1, MAMSTR, MAPRE3, MARK3, MAST1, MAU2, MAZ, MCAT, MED15, MEF2C, MESP2, METTL26, METTL3, MIB2, MICOS13, MIER1, MIGA2,
MINDY2, MIR17HG, MIR4309, MIR4738, MIR4766, MLLT10, MMACHC, MRPL24, MRPL40, MRPL48, MRPS25, MXI1, MYCL, MYH9, NAGLU, NALF1, NAPEPLD, NDUFAB1, NDUFS2, NEK6, NFE2, NKX1, NLK, NMT1, NOS3,
NOXO1, NPAS4, NPRL3, NR3C1, NSD1, NSD2, NUDCD1, NUDT7, OPLAH, OR8G2P, OTUD7A, P4HB, PAFAH2, PANK4, PATZ1, PAXIP1, PCBP1, PDE4C, PEX26, PHB1, PHF13, PHF21A, PIPOX, PKNOX1, PLAAT4,
PLEKHF2, PNPLA6, POLD4, PPBPP2, PPP1R12C, PPP5D1P, PRAME, PRCC, PREPL, PRKAB1, PRKCA, PRKCSH, PRPF31, PRPF8, PSME2P6, PTBP1, PTBP3, PTDSS2, PTK2, PTP4A3, PTPRF, PTPRN2, PUM1, PYCR2, RAB14,
RAB7A, RABAC1, RABGAP1L, RALBP1, RALGDS, RANBP10, RBL1, RCSD1, RELN, RHO, RHOBTB3, RIN3, RN7SL204P, RNA5SP117, RNA5SP404, RNA5SP60, RNF130, RNU11, RNU5D-1, RNU6-1, RP1, RP6, RPARP, RPGR, RPGRIP1L,
RPS26, RPS4XP19, RTF1, RUFY1, RYK, SAFB2, SCAF1, SCAMP4, SCAMP5, SCRT1, SCYL3, SDC3, SF3A3, SH3GL1, SHANK2, SHISA7, SIPA1L3, SIRPAP1, SKIL, SLC25A21, SLC37A1, SLC4A1, SLC4A2, SLC6A5, SLC9A3-OT1,
SLK, SLX4IP, SMARCA4, SMARCB1, SMIM13, SMURF1, SNAP25, SNX12, SPATA46, SPTAN1, SRC, SREBF2-AS1, SRSF6, ST3GAL2, ST7, STAP2, STAT3, STAT5B, STAU2, STRIP1, SUMO2, SUMO3, SYN1, SYNGR1, SYNJ2,
SYT5, SZRD1, TADA2A, TAL1, TARBP1, TBX6, TCEA2, TESC, TGFBR3, THADA, TM2D2, TMEM11, TMEM160, TMTC3, TNKS, TOR1A, TPGS1, TRAF1, TRAF7, TRIB3, TRIM67, TSLIG1, TSNAXIP1, TSSC4, TVP23BP2,
UAP1L1, UBAC1, UBE2E2, UBE2E3, UBE2F, UBE2L3, UBE2O, UBE2V1P4, UBE3C, UBXN4, UCP3, UFD1, UGCG, UNK, USE1, USF2, USP20, USP31, USP5, VARS2, VCPIP1, VRK3, VSIR, XKR7, Y_RNA.262,
Y_RNA.279, Y_RNA.364, Y_RNA.41, Y_RNA.70, ZBTB12, ZBTB14, ZC3H7A, ZFP37, ZMYND8, ZNF23, ZNF32, ZNF331, ZNF341, ZNF367, ZNF585A, ZNF749, ZSCAN31

Transcription factor: ZNF197 (zinc finger protein 197)
